syndactyly type 8
Homo sapiens, GenCC gene-disease validity submissions

Identifier: MONDO:0010669

Genes (1):
- FGF16 (fibroblast growth factor 16): strong (x-linked, Labcorp Genetics (formerly Invitae)) PMID:23709756 PMID:24706454; supportive (autosomal dominant, Orphanet) PMID:23709756; strong (x-linked, PanelApp Australia)
